Organism: Mus musculus
Source: RegNetwork

Targets (288):
Abca4, Abcg3, Acbd3, Acin1, Acrbp, Adamts20, Adcy3, Adig, Adipor2, Adra2c, AI118078, Akip1, Alad, Alpl, Ankrd1, Ankrd13a, Ankrd27, Ap1s1, Ap2a1, Arfgef1, Arfip1, Arhgef25, Arl5a, Atf7, Atg9a,
Atp2b2, Aup1, B3gnt1, Bahd1, Barhl2, Barx2, BC107364, Bcat2, Bcl9, Bicd2, Bicdl1, Bsdc1, C9, Cadm4, Carmil3, Ccdc183, Ccin, Cd96, Cdh2, Cep192, Cercam, Chd4, Chkb, Chst11, Chst2,
Cisd1, Clta, Cntfr, Cntnap1, Col5a3, Cpeb1, Creb5, Crtc2, Ctdnep1, Ctsk, Dbndd2, Dcp1a, Desi2, Dnajc7, Dnmt3a, Dyrk1b, E2f1, Edc4, Edem1, Eef1g, Efemp2, Efnb1, Eif2s1, Ensa, Erf,
Eri3, Etf1, Eya2, Fam117b, Fam168a, Fam171a2, Fbxl12, Fbxw11, Fcamr, Fcsk, Fgfr3, Fjx1, Fosl2, Foxb1, Foxf2, Foxj3, Fstl3, Fstl5, Fuz, Fxr2, Fzd5, Glb1, Gpc3, Grin2b, Grm4,
Gsg1l, Gsk3a, Gucy1b2, Has3, Havcr2, Hcar2, Hey1, Hic1, Hmga2, Hoxa10, Hoxb5, Hoxb6, Hoxc8, Igsf23, Il10, Inppl1, Ipo11, Kat6a, Kcnc1, Kcnj10, Kcnq1, Kdm2a, Khdrbs3, Kif1b, Klhl13,
Klhl29, Kpna6, Lamtor1, Lim2, Lmnb1, Lmx1a, Lrrc17, Lrrc3b, Lrrc4b, Lrrc57, Lrrn3, Lsm2, Ly6g6d, Magi1, Map2k6, Map3k9, Map7d1, Marchf10, Mat2a, Maz, Med26, Mepce, Metap1, Mettl9, Mex3c,
Mien1, Mif4gd, Miip, Mnt, Mras, Mrpl54, Msi2, Mta2, Mtmr11, Mtmr4, Mtpn, Muc20, Nbl1, Nck2, Ncor2, Ndrg2, Neurl4, Neurog3, Nono, Notch3, Npas4, Nr1h3, Nrarp, Nudt13, Nyap1,
Oaf, Odf2, Olig3, Otx2, Pacrgl, Pak5, Pbx1, Pdgfb, Pi4kb, Pitpnm1, Pkp3, Plagl2, Plce1, Plekhg3, Plk2, Plxna4, Pold3, Ppil1, Prcd, Prdm6, Prep, Prpf19, Prss44, Ptgr3, Rab5c,
Rab6b, Rbm14, Rbms1, Rc3h2, Rce1, Relb, Ret, Rfx5, Rhov, Rnd1, Robo2, Rps6kc1, Rrad, Sema4c, Sema7a, Sf3b3, Sh3bp1, Shisa6, Slc2a4, Slc32a1, Slc35e4, Slc39a11, Slfn5, Smcr8, Smpx,
Snta1, Sox11, Spmip11, Spmip6, Spock2, Sprr1a, Srf, Ssxb10, Ssxb13, Stac3, Stat5b, Stip1, Styk1, Sypl2, Taf5, Tbl1xr1, Tbx6, Tcap, Tef, Tent4a, Thbs1, Them5, Tle3, Tmem121b, Tmem198,
Tmem39a, Tmub1, Tnpo2, Tnrc6b, Top1, Trerf1, Trpc5, Tsks, Ttyh1, Twf2, Txnrd1, Ube2r2, Ube3a, Ubn2, Usf2, Ust, Vbp1, Vps11, Vsig8, Wnt2b, Wwtr1, Xpo7, Ylpm1, Ypel3, Ythdf3,
Ywhag, Zbtb4, Zdhhc5, Zfp384, Zfp385a, Zfp410, Zfp462, Zfp710, Zfp821, Zmym3, Zmym4, Zmym6, Zswim9

Regulator: mmu-miR-343 (microRNA 343)
